Organism: Homo sapiens
Source: Enrichr library BioPlex 2017
Set type: proteins that physically interact with the named protein or belong to its complex
Resource: http://bioplex.hms.harvard.edu/

Genes (12):
FTH1, LUC7L, LUC7L2, NCOA4, NKAP, NOP53, POLR2M, SREK1IP1, ZCCHC17, ZNF133, ZNF263, ZNF558

Gene list: FTL
